# ZNF385B (zinc finger protein 385B)

Organism: Homo sapiens
Source: ChEA3 tissue library, other lower GI
Content: genes co-expressed with the factor in samples of this tissue

Co-expressed genes (300):
ANKRD20A8P, RP5-837O21.2, RNF113B, CNPY1, RP11-458F8.3, CTD-2313J17.3, CYCSP5, EIF4A2P3, RP11-471G13.2, MRPS15P1, CTC-518B2.8, PRSS29P, RP11-350D23.4, EIF1P7, PYDC1, CTD-2319I12.10, SNRPGP2, RP11-43P5.1, ACTL7B, CCNG1P1, RP11-346J10.3, RPL5P17, DHX9P1, CROCCP1, GVQW1,
GNAQP1, COLGALT2, YTHDF2P1, RP11-14I17.1, LL0XNC01-221F2.2, FRG1FP, AP3B2, MGAT4EP, AC002985.3, DTWD2, TNR, LHFPL4, VPS26AP1, GP6, RGS17, HAUS3, SLC9C1, AC074367.1, TAPT1, M1AP, BCO2, AMER2, GAPDHP66, CTC-454I21.3, KBTBD12,
PPP1R1C, CLEC1A, CCDC54, MTND1P9, AC069154.4, AC005262.4, RP11-345J4.5, FGF22, MMP13, USP49, RP11-429P3.2, DCAF4L1, WDR76, EFCAB5, RPL12P35, RP11-444E17.6, ZNF177, GRM2, CCNB3P1, ZNF568, CASP14, ZNF431, ZNF763, GABRB3, PCDHB19P,
ZIM3, RP11-12A20.7, UIMC1, DNM1P46, TTC3P1, PLEKHG7, CEP83, ARGFXP1, KRT8P15, ZNF287, RPL21P5, SERAC1, TMEM68, ZSCAN30, PKHD1, NOS2P3, MPRIPP1, RP11-177B4.1, CCDC66, RP4-569D19.5, RP11-385J1.3, NOX4, SNX29P2, SANBR, SEC22A,
RPL5P34, RP1-228P16.1, RP11-496D1.2, LIN28A, MPO, CXorf38, CEP97, TCP10L, FOSL1P1, ZNF197, CNTNAP3, RP11-358L22.2, CHRNB4, ZNF826P, ABCB5, MEIS3P1, AC074141.3, RBM41, TYW1, SLC38A4, DNHD1, GSTA9P, RPL10P14, TSEN2, C19orf18,
QTRT2, BCRP7, CSMD3, ZNF224, RPH3A, ATP5MGL, ZNF285, PDE6B, BEST2, ANKRD30BP2, CEP152, CTB-159G17.3, NUCLEOLINP1, RAD17, ERC2, ZNF432, MROH9, PTCHD1, RP11-613M10.8, REXO1L1P, ZC3HAV1L, USP51, HAPLN1, ZNF620, GNE,
NSUN3, ZNF66, ELP2, VPS41, CCDC149, RP11-690G19.4, ZNF382, SUN3, CDIN1, LAX1, BPI, RCC2P6, RP11-624J6.2, RP11-567O18.1, AC083899.1, STOX1, ZNF891, NAPSA, ZNF799, MMAA, GJD4, CHMP1B2P, RP11-331F4.4, MSS51, ZNF675,
ZNF546, TNRC6A, WDR12, ZNF43, ZNF558, MTND4LP30, PTCHD4, CYP8B1, RPSAP51, GMEB1, RP11-190A12.7, NSD3, OR1J1, FAM216A, DBT, GP5, USP44, MCOLN2, ZNF813, ZNF320, EEF1AKMT3, MPV17L, NUP107, CYP4F62P, FNBP1P1,
CHAC2, PPP1R8, RP11-162G10.1, FRG1KP, RPL4P3, AGBL3, GPBP1, XIRP2, XRCC2, GPR141, C5orf34, ZNF257, FLACC1, ACOXL, SLCO1A2, ARHGEF38, BTBD8, CCDC141, RP11-578F21.2, NUP43, GRM7, DDHD2, FRG1BP, TNFRSF17, FRRS1L,
GRM6, ZNF724, ORC2, SGTB, CLEC17A, GPRASP2, RBM39, ZNF385D, SCYL3, MATCAP2, CECR2, EXD1, ZRANB3, TIAM1, SGSM1, ROBO4, RP11-646I6.3, HACE1, NCBP3, CTD-2561J22.2, ZNF816, ZNF17, PPIL6, ARID4B, RPL39P5,
CARD8, ALG9, SLFN12L, ZNF121, POU5F2, RP11-804M7.1, OPRPN, AEBP2, CA5B, OTUD7B, CTD-3092A11.3, ZNF300, DTD2, RFX3, SS18L1, ZNF681, SLC6A16, ZNF302, CCNT2, MMS22L, ELF5, DNAL1, ZNF561, SCAF11, MEMO1,
GTF2IP23, RP11-583F2.1, OTUD6B, HDIP1, KCNJ14, ZNF283, ANKS1B, MCTS2, BNIPL, RFTN2, TOB1, DSG3, DRAXIN, EFCAB7, TPR, ARB2A, ZNF180, ZFAND4, CEP57L1, ZNF268, PCNX2, EXOSC8, TRIML2, PAPOLG, THAP12
